GO term: axon extension
Species: Xenopus tropicalis
Database: Gene Ontology annotations
Description: Long distance growth of a single axon process involved in cellular development.
Identifier: GO:0048675
Synonyms: axon extension involved in development
Parent terms: is a neuron projection extension; part of axonogenesis
Aspect: biological process
Evidence codes: IBA biological aspect of ancestor

Genes annotated directly: involved in, IBA (7):
- myo10.2 (myosin 10, gene 2)
- dclk1 (doublecortin like kinase 1)
- ssna1 (Sjogren syndrome nuclear autoantigen 1)
- ulk2 (unc-51 like autophagy activating kinase 2)
- stk35 (serine/threonine kinase 35)
- ulk1 (unc-51 like autophagy activating kinase 1)
- sema5b (semaphorin 5B)
